Sjogren's Syndrome
Homo sapiens, Enrichr library DisGeNET

Set type: genes associated with a disease
Resource: https://www.disgenet.org

Genes (259):
PAX6, CXCL1, SRRM2, GSTM1, RO60, MAP3K14, CXCR5, DBA2, ALCAM, IL21, ELAVL2, RBM14-RBM4, BTLA, PSS, TNFRSF1A, ICAM1, CCN1, TPPP, LCN1, MMP2, NFKB1, NRSN1, BCL6, GTF2I, FASLG,
IL4, CXCL8, IFNG, IL33, USO1, IRAK1BP1, TXN, KRT6B, VIP, NR1I4, CX3CL1, IRF2, TNPO3, CYP19A1, CX3CR1, MAP2K7, IRF1, PTBP1, CALR, MARCOL, CRISP3, TMED2, PRDM1, STAT1, GZMA,
SSB, STAT4, NFKBIA, CXCR4, IL12A-AS1, MALT1, NXF1, CA1, AREG, MUC5AC, F9, GOLGA1, IL7, CCR7, NGF, RBM45, STAT3, HRES1, EPHB2, KLRG1, CXCL12, CTSD, XDH, MBL2, EDA,
HMCN1, CD9, ATF7IP, NR1I3, THBS1, CNTN2, DHX9, LTA, ITPR3, IL18, CHST3, RELN, IL5, CD4, PTTG1, UBTF, ATN1, HLA-DRA, MFN2, TNFSF13B, IL17C, REG1A, GRAP, MUC19, NCR3,
IRF5, HT, ATD, BLK, CA2, TNFRSF13C, BMP6, SLC22A1, MTR, OAS1, PPBP, APOH, CD68, MMP9, CXCL10, CLN3, GSTM2, WDHD1, CTSB, TNFSF13, CALM1, CD274, HMOX1, SPRR1B, EDA2R,
TRAF3IP2, IL13, SEC14L2, P2RX7, TNF, CLOCK, IFI27, BDNF, PRL, CCL17, IL6, CDKN2D, ARHGAP45, NFKBIL1, CDKN2A, SERPINA1, BPIFA2, CA6, RBBP4, FCGR2A, RAB4A, CD14, MAPK1, MUC4, CCL21,
IL17D, PSMB8, E2F1, ITPR1, CR2, FLNB, IFNA1, IL1B, IFNA13, RAB3D, TP53, MYC, IL10, IL1A, CXCL9, TRIM68, SPTBN1, CCNA2, FAS, SSRP1, ERV3-1, GOLGA4, MAK16, IL2, CCL18,
IFNG-AS1, MUC1, AQP5, SOAT1, LTBR, CTLA4, HMGB1, IGH, IKBKE, EGFR, FOXP3, CXCL11, NRP1, RETN, GSTT1, HLA-DRB1, TNFAIP3, CD40, AICDA, DGKQ, EBI3, MUC5B, HLA-A, TAP2, ST14,
CALM3, TXLNA, RORC, IL12A, BCL2, LILRA3, DSTN, NLRP3, IL23A, CXCR2, IL18R1, PHIP, GSN, PPP3CA, IL22, C3, RNF125, LOC102723407, RBM14, PNO1, PDCD1, CUL9, ITSN2, NCF1, LAPTM5,
TNIP1, TGFB1, IFNB1, CAST, RIMS2, ESR1, ADIPOQ, IL2RA, IL27, VAC14, MMP3, POU2F1, PSMB9, VIPR2, AIRE, MIR483, RBMS3, CHP1, ADAM17, ABCA7, CXCL13, CALM2, MYDGF, SPTAN1, CHRM3,
CASP3, ID3, ICA1, NR4A2, TRBV20OR9-2, MIR146A, TRIM21, AGER, IL17A
